Organism: Danio rerio
Source: ZFIN single-gene phenotypes, by affected structure or process
Aspect: biological process

Genes whose perturbation gives this phenotype (1):
- bcas2 (BCAS2 pre-mRNA processing factor): (disrupted) bcas2<hzu11/hzu11> (AB) ZDB-PUB-181130-2

Phenotype: negative regulation of signal transduction by p53 class mediator
Any process that stops, prevents or reduces the frequency, rate or extent of signal transduction by p53 class mediator.
Identifier: GO:1901797
Synonyms: down regulation of signal transduction by p53 class mediator; down-regulation of signal transduction by p53 class mediator; downregulation of signal transduction by p53 class mediator
Parent terms: is a regulation of signal transduction by p53 class mediator; is a negative regulation of intracellular signal transduction
Regulates: negatively regulates signal transduction by p53 class mediator
